# oligodendrocyte cell fate commitment

Organism: Mus musculus
Source: Gene Ontology annotations
Aspect: biological process
Evidence codes: IMP mutant phenotype

The process in which the developmental fate of a cell becomes restricted such that it will develop into an oligodendrocyte.

Genes annotated directly (1):
- Ascl1 (achaete-scute family bHLH transcription factor 1): acts upstream of or within, IMP (occurs in cerebral cortex; results in commitment to oligodendrocyte) PMID:17678855

Further genes annotated to more specific terms (4):
Nkx2-2, Olig2, Pax6, Sox6

Identifier: GO:0021779
Parent terms: is a glial cell fate commitment; is a oligodendrocyte differentiation
Child terms with annotated genes: oligodendrocyte cell fate specification (5)
